SRPK3 (Homo sapiens): relations recorded in curated interaction databases

SRPK3 interacts with ACIN1 (BioGRID) [PMID 33961781]; ANXA1 (IntAct/BioGRID) [PMID 32707033]; ATAD3B (IntAct/BioGRID) [PMID 32707033]; BCAR1 (IntAct) [PMID 28007913]; BMS1 (IntAct/BioGRID) [PMID 32707033]; BRIX1 (IntAct/BioGRID) [PMID 23602568, 33961781]; C7orf50 (IntAct/BioGRID) [PMID 32707033]; CACTIN (BioGRID) [PMID 33961781]; CAND1 (IntAct/BioGRID) [PMID 21145461]; CCDC137 (IntAct/BioGRID) [PMID 23602568, 32707033]; CCDC86 (IntAct/BioGRID) [PMID 23602568, 32707033, 33961781]; CDC40 (BioGRID) [PMID 26344197]; CDC5L (IntAct/BioGRID) [PMID 32707033]; CDK13 (BioGRID) [PMID 33961781]; CDK7 (IntAct/BioGRID) [PMID 32707033]; CEBPZ (IntAct/BioGRID) [PMID 32707033]; CHTOP (IntAct/BioGRID) [PMID 23602568, 32707033]; CLK2 (IntAct/BioGRID) [PMID 32707033]; DDX18 (IntAct/BioGRID) [PMID 32707033]; DDX21 (IntAct/BioGRID) [PMID 23602568]; DDX24 (IntAct/BioGRID) [PMID 32707033, 33961781]; DDX27 (BioGRID) [PMID 33961781]; DDX31 (BioGRID) [PMID 33961781]; DDX47 (IntAct/BioGRID) [PMID 32707033]; DDX54 (IntAct/BioGRID) [PMID 23602568, 32707033].
SRPK3 interacts with DDX56 (IntAct/BioGRID) [PMID 32707033]; DHX15 (IntAct/BioGRID) [PMID 23602568]; DHX30 (IntAct/BioGRID) [PMID 32707033]; DHX9 (IntAct/BioGRID) [PMID 23602568]; DIMT1 (IntAct/BioGRID) [PMID 32707033]; DKC1 (IntAct/BioGRID) [PMID 32707033]; DROSHA (BioGRID) [PMID 33961781]; EBNA1BP2 (IntAct/BioGRID) [PMID 23602568, 32707033, 33961781]; EXOSC1 (IntAct/BioGRID) [PMID 23602568]; EXOSC10 (IntAct/BioGRID) [PMID 32707033]; EXOSC5 (IntAct/BioGRID) [PMID 23602568]; FBXO7 (BioGRID) [PMID 27503909]; FTSJ3 (IntAct/BioGRID) [PMID 23602568, 32707033, 33961781]; GAR1 (IntAct/BioGRID) [PMID 23602568]; GLYR1 (BioGRID) [PMID 33961781]; GNL2 (IntAct/BioGRID) [PMID 32707033, 33961781]; GNL3 (IntAct/BioGRID) [PMID 23602568]; GSK3B (IntAct/BioGRID) [PMID 32707033]; GTPBP4 (IntAct/BioGRID) [PMID 32707033]; GZF1 (BioGRID) [PMID 33961781]; H1-2 (BioGRID) [PMID 33961781]; H1-6 (BioGRID) [PMID 33961781]; HNRNPM (IntAct/BioGRID) [PMID 23602568]; HNRNPR (IntAct/BioGRID) [PMID 23602568]; HSD17B12 (IntAct/BioGRID) [PMID 32707033].
SRPK3 interacts with HSP90AA1 (BioGRID) [PMID 22939624]; HSP90AB1 (IntAct) [PMID 22939624]; KPNA1 (BioGRID) [PMID 33961781]; KRI1 (IntAct/BioGRID) [PMID 32707033]; KRR1 (IntAct/BioGRID) [PMID 23602568, 32707033]; LAS1L (IntAct/BioGRID) [PMID 32707033]; LLPH (IntAct/BioGRID) [PMID 23602568, 32707033]; LRRC59 (IntAct/BioGRID) [PMID 32707033]; LUC7L (IntAct/BioGRID) [PMID 23602568, 32707033]; LUC7L2 (IntAct/BioGRID) [PMID 32707033]; LUC7L3 (IntAct/BioGRID) [PMID 32707033]; LYAR (IntAct/BioGRID) [PMID 32707033]; MAK16 (IntAct/BioGRID) [PMID 32707033]; MAPK12 (BioGRID) [PMID 23602568]; MFAP1 (IntAct/BioGRID) [PMID 32707033]; MOV10 (IntAct/BioGRID) [PMID 32707033]; MRPS18B (IntAct/BioGRID) [PMID 32707033]; MRPS31 (IntAct/BioGRID) [PMID 32707033]; MRS2 (BioGRID) [PMID 33961781]; MRTO4 (IntAct/BioGRID) [PMID 32707033]; MSI2 (IntAct/BioGRID) [PMID 32707033]; MYBBP1A (IntAct/BioGRID) [PMID 23602568]; MYO1B (IntAct/BioGRID) [PMID 32707033]; MYO1C (IntAct/BioGRID) [PMID 32707033]; NAT10 (IntAct/BioGRID) [PMID 32707033].
SRPK3 interacts with NCBP1 (IntAct/BioGRID) [PMID 32707033]; NCL (IntAct/BioGRID) [PMID 23602568]; NIFK (IntAct/BioGRID) [PMID 32707033]; NIP7 (BioGRID) [PMID 33961781]; NKRF (IntAct/BioGRID) [PMID 32707033]; NLE1 (BioGRID) [PMID 33961781]; NMNAT1 (BioGRID) [PMID 33961781]; NOC2L (IntAct/BioGRID) [PMID 32707033]; NOC3L (IntAct/BioGRID) [PMID 23602568, 33961781]; NOP10 (IntAct/BioGRID) [PMID 23602568]; NOP2 (IntAct/BioGRID) [PMID 23602568, 33961781]; NOP53 (IntAct/BioGRID) [PMID 32707033]; NOP56 (IntAct/BioGRID) [PMID 23602568]; NSA2 (IntAct/BioGRID) [PMID 32707033]; NSD2 (BioGRID) [PMID 33961781]; NVL (BioGRID) [PMID 33961781]; PAXBP1 (BioGRID) [PMID 33961781]; PCBP1 (BioGRID) [PMID 23602568]; PDCD11 (IntAct/BioGRID) [PMID 23602568, 32707033]; PELP1 (IntAct/BioGRID) [PMID 32707033]; PHF5A (IntAct/BioGRID) [PMID 23602568, 32707033]; PKLR (IntAct/BioGRID) [PMID 32707033]; POLRMT (IntAct/BioGRID) [PMID 32707033]; PPAN (IntAct/BioGRID) [PMID 32707033]; PRDM15 (BioGRID) [PMID 33961781].
SRPK3 interacts with PRKRA (IntAct/BioGRID) [PMID 23602568]; PRP4K (IntAct/BioGRID) [PMID 23602568, 32707033, 33961781]; PRPF38A (IntAct/BioGRID) [PMID 32707033]; PRPF6 (IntAct/BioGRID) [PMID 32707033]; PUF60 (IntAct/BioGRID) [PMID 32707033]; PUM3 (IntAct/BioGRID) [PMID 32707033, 33961781]; PURA (IntAct/BioGRID) [PMID 32707033]; PWP1 (IntAct/BioGRID) [PMID 32707033]; RALY (IntAct/BioGRID) [PMID 32707033]; RBM17 (IntAct/BioGRID) [PMID 32707033]; RBM23 (BioGRID) [PMID 33961781]; RBM28 (IntAct/BioGRID) [PMID 32707033, 33961781]; RBM34 (IntAct/BioGRID) [PMID 23602568, 32707033]; RBM39 (IntAct/BioGRID) [PMID 23602568, 32707033]; RBMX (IntAct/BioGRID) [PMID 23602568]; REXO4 (BioGRID) [PMID 33961781]; RFC4 (IntAct/BioGRID) [PMID 32707033]; RIPOR3 (BioGRID) [PMID 33961781]; RPF1 (BioGRID) [PMID 33961781]; RPF2 (IntAct/BioGRID) [PMID 32707033, 33961781]; RPL13 (BioGRID) [PMID 33961781]; RPL13A (BioGRID) [PMID 33961781]; RPL15 (BioGRID) [PMID 33961781]; RPL17 (BioGRID) [PMID 33961781]; RPL26 (BioGRID) [PMID 33961781].
SRPK3 interacts with RPL26L1 (BioGRID) [PMID 33961781]; RPL3 (BioGRID) [PMID 33961781]; RPL36AL (BioGRID) [PMID 33961781]; RPL37A (BioGRID) [PMID 33961781]; RPL7A (BioGRID) [PMID 33961781]; RPL7L1 (IntAct/BioGRID) [PMID 32707033]; RRP1 (IntAct/BioGRID) [PMID 32707033]; RRP15 (IntAct/BioGRID) [PMID 23602568, 32707033]; RRP1B (IntAct/BioGRID) [PMID 23602568, 32707033]; RRP8 (IntAct/BioGRID) [PMID 32707033]; RRS1 (IntAct/BioGRID) [PMID 32707033, 33961781]; RSL1D1 (IntAct/BioGRID) [PMID 23602568, 33961781]; SCAF11 (BioGRID) [PMID 33961781]; SCAF4 (IntAct/BioGRID) [PMID 32707033]; SF3B4 (IntAct/BioGRID) [PMID 23602568]; SF3B5 (IntAct/BioGRID) [PMID 23602568]; SFN (IntAct) [PMID 36931259]; SNRNP70 (IntAct/BioGRID) [PMID 23602568, 32707033]; SNRPA (IntAct/BioGRID) [PMID 23602568, 32707033]; SNRPB (IntAct/BioGRID) [PMID 23602568]; SNRPC (IntAct/BioGRID) [PMID 23602568, 32707033]; SNRPD1 (IntAct/BioGRID) [PMID 23602568]; SNRPF (IntAct/BioGRID) [PMID 32707033]; SNRPGP15 (IntAct/BioGRID) [PMID 32707033]; SNU13 (IntAct/BioGRID) [PMID 23602568, 32707033].
SRPK3 interacts with SON (IntAct/BioGRID) [PMID 23602568, 32707033, 33961781]; SREK1 (BioGRID/HPRD) [PMID 14559993]; SRP68 (IntAct/BioGRID) [PMID 32707033]; SRP9 (IntAct/BioGRID) [PMID 32707033]; SRPK1 (IntAct/BioGRID) [PMID 23602568, 32707033]; SRPK2 (IntAct/BioGRID) [PMID 32707033]; SRRM1 (IntAct/BioGRID) [PMID 23602568]; SRRM2 (IntAct/BioGRID) [PMID 23602568]; SRRT (IntAct/BioGRID) [PMID 32707033]; SRSF1 (IntAct/BioGRID) [PMID 23602568]; SRSF11 (IntAct/BioGRID) [PMID 32707033]; SRSF2 (IntAct/BioGRID) [PMID 32707033]; SRSF3 (IntAct/BioGRID) [PMID 23602568]; SRSF4 (IntAct/BioGRID) [PMID 23602568]; SRSF5 (IntAct/BioGRID) [PMID 32707033]; SRSF6 (IntAct/BioGRID) [PMID 23602568]; STAU1 (IntAct/BioGRID) [PMID 23602568, 33961781]; STAU2 (BioGRID) [PMID 33961781]; SURF6 (IntAct/BioGRID) [PMID 32707033, 33961781]; TBL3 (IntAct/BioGRID) [PMID 32707033]; TFIP11 (BioGRID) [PMID 33961781]; THRAP3 (BioGRID) [PMID 23602568]; TOP2A (BioGRID) [PMID 33961781]; TRA2A (IntAct/BioGRID) [PMID 32707033]; TRO (BioGRID) [PMID 33961781].
SRPK3 interacts with TTC3 (BioGRID) [PMID 33961781]; TTF1 (BioGRID) [PMID 33961781]; U2AF1 (IntAct/BioGRID) [PMID 23602568]; U2AF2 (IntAct/BioGRID) [PMID 32707033]; U2SURP (IntAct/BioGRID) [PMID 32707033]; URB1 (IntAct/BioGRID) [PMID 32707033]; USP39 (IntAct/BioGRID) [PMID 32707033]; WDR36 (BioGRID) [PMID 33961781]; WDR74 (BioGRID) [PMID 33961781]; XRN2 (IntAct/BioGRID) [PMID 32707033]; YBX3 (IntAct/BioGRID) [PMID 23602568]; YWHAE (IntAct) [PMID 36931259]; ZC3HAV1 (BioGRID) [PMID 33961781]; ZNF622 (BioGRID) [PMID 33961781]; ZNF638 (BioGRID) [PMID 33961781]; ZNHIT3 (BioGRID) [PMID 33961781].